Organism: Rattus norvegicus
Source: PathWhiz, Enrichment Map gene sets
Note: members projected from human orthologs

Genes (18):
- Plg (plasminogen)
- Klkb1 (kallikrein B1)
- F7 (coagulation factor VII)
- Fgg (fibrinogen gamma chain)
- Fgb (fibrinogen beta chain)
- Plat (plasminogen activator, tissue type)
- Ggcx (gamma-glutamyl carboxylase)
- F12 (coagulation factor XII)
- F13b (coagulation factor XIII B chain)
- Fga (fibrinogen alpha chain)
- Col1a1 (collagen type I alpha 1 chain)
- F13a1 (coagulation factor XIII A1 chain)
- F8 (coagulation factor VIII)
- Vkorc1 (vitamin K epoxide reductase complex, subunit 1)
- F9 (coagulation factor IX)
- F3 (coagulation factor III, tissue factor)
- F2 (coagulation factor II, thrombin)
- F10 (coagulation factor X)

Pathway: Anistreplase Action Pathway
Identifier: PW000303
